microRNA set: positive regulation of reactive oxygen species biosynthetic process (GO:1903428)
Species: Homo sapiens
Database: miEAA, GO Annotations mature

microRNAs (2):
- hsa-miR-675-5p
- hsa-miR-24-3p
